# forelimb morphogenesis

Organism: Danio rerio
Source: FishEnrichr library Phenotype GeneRIF Predicted zscore
Set type: genes predicted for the term from their co-expression with genes already linked to it

Genes (100):
rarab, amotl2a, id1, dkk1b, mych, trpv4, tbx16, ddx39ab, styxl2, tnnt2a, vrtn, snai1a, ccnd1, dtnba, aplnra, lrrc39, cyp26a1, rbmx, popdc2, mustn1b, lft2, fgf3, lft1, noto, alcamb,
apela, ephb4b, foxi1, ddx27, ybx1, vox, etv4, rnf207b, sox11a, arf1, yap1, dpy30, dkc1, gpib, hdac1, qkia, snu13b, smo, wnt5b, pnn, msgn1, sae1, her1, fbl, akap12b,
ror2, gsc, nppb, sfrp1a, actc2, msrb3, jam3b, her7, mylk3, rock2a, hes6, hes3, hspb7, gata5, cmlc1, pes1, ppp2r3a, irx7, tcf3a, gata6, crabp2b, bmp2b, ptgs2a, elavl1a, sox32,
dvl2, cdx4, nop10, efnb2b, bms1, gpc4, ism1, slc43a1a, gar1, hspb1, stm, itga5, tbx20, kri1, snw1, metap2b, ssrp1a, fzd7b, dld, nog1, smarca4a, ryk, nppa, trim63a, nom1
